protein N-linked glycosylation (GO:0006487)
Saccharomyces cerevisiae, YeastEnrichr library GO Biological Process 2018

Set type: genes annotated to a Gene Ontology biological process

Genes (41):
- ALG1 (chitobiosyldiphosphodolichol beta-1,4 mannosyltransferase)
- OST4 (olichyl-diphosphooligosaccharide--protein glycotransferase OST4)
- ALG11 (alpha-1,2-mannosyltransferase ALG11)
- ANP1 (Anp1p)
- KTR7 (putative mannosyltransferase)
- MNN10 (alpha-1,6-mannosyltransferase)
- ALG12 (dolichyl-P-Man:Man(7)GlcNAc(2)-PP-dolichol alpha-1,6-mannosyltransferase)
- DIE2 (dolichyl-P-Glc:Glc(2)Man(9)GlcNAc(2)-PP-dolichol alpha-1,2- glucosyltransferase)
- OST6 (dolichyl-diphosphooligosaccharide--protein glycotransferase)
- ROT1 (Rot1p)
- SWP1 (dolichyl-diphosphooligosaccharide-protein glycotransferase)
- OST2 (dolichyl-diphosphooligosaccharide-protein glycotransferase)
- VAN1 (Van1p)
- OST3 (dolichyl-diphosphooligosaccharide--protein glycotransferase OST3)
- ALG5 (dolichyl-phosphate beta-glucosyltransferase)
- ALG9 (dolichyl-P-Man:Man(6)GlcNAc(2)-PP-dolichol alpha-1,2-mannosyltransferase)
- OST1 (dolichyl-diphosphooligosaccharide--protein glycotransferase subunit OST1)
- CAX4 (dolichyldiphosphatase)
- ALG6 (dolichyl-P-Glc:Man(9)GlcNAc(2)-PP-dolichol alpha-1,3-glucosyltransferase)
- SEC53 (phosphomannomutase SEC53)
- ALG8 (dolichyl-P-Glc:Glc1Man(9)GlcNAc(2)-PP-dolichol alpha-1,3-glucosyltransferase)
- KTR1 (alpha-1,2-mannosyltransferase KTR1)
- MNN4 (Mnn4p)
- KRE5 (Kre5p)
- OCH1 (initiation-specific alpha-1,6-mannosyltransferase)
- ALG7 (UDP-N-acetylglucosamine--dolichyl-phosphate N-acetylglucosaminephosphotransferase)
- EOS1 (Eos1p)
- KTR5 (putative mannosyltransferase)
- OST5 (dolichyl-diphosphooligosaccharide--protein glycotransferase subunit)
- YUR1 (mannosyltransferase YUR1)
- WBP1 (dolichyl-diphosphooligosaccharide-protein glycotransferase)
- MNN9 (mannosyltransferase complex subunit MNN9)
- STT3 (dolichyl-diphosphooligosaccharide--protein glycosyltransferase subunit STT3)
- CWH41 (mannosyl-oligosaccharide glucosidase)
- KRE2 (alpha-1,2-mannosyltransferase KRE2)
- KTR2 (mannosyltransferase KTR2)
- MNN11 (alpha-1,6-mannosyltransferase)
- KTR6 (putative mannosyltransferase)
- KTR3 (mannosyltransferase KTR3)
- GNT1 (glucose N-acetyltransferase)
- KTR4 (putative mannosyltransferase)
